GO term: steroid biosynthetic process
Species: Candida tropicalis MYA-3404
Database: Gene Ontology annotations
Description: The chemical reactions and pathways resulting in the formation of steroids, compounds with a 1,2,cyclopentanoperhydrophenanthrene nucleus; includes de novo formation and steroid interconversion by modification.
Identifier: GO:0006694
Synonyms: steroid anabolism; steroid biosynthesis; steroid formation; steroid synthesis; steroidogenesis
Parent terms: is a steroid metabolic process; is a lipid biosynthetic process
Child terms with annotated genes: sterol biosynthetic process (17); phytosteroid biosynthetic process (15)
Aspect: biological process
Evidence codes: IEA electronic annotation

Genes annotated directly (2):
- ERG26 (sterol-4-alpha-carboxylate 3-dehydrogenase (decarboxylating)): acts upstream of or within, IEA
- ERG6 (sterol 24-C-methyltransferase): acts upstream of or within, IEA

Further genes annotated to more specific terms (15):
- ADR1 (DNA-binding transcription factor)
- CTRG_03653 (ERG2 family protein)
- CYB5 (Cyb5p)
- ERG1 (squalene monooxygenase)
- ERG11 (sterol 14-demethylase)
- ERG2 (C-8 sterol isomerase)
- ERG24 (delta(14)-sterol reductase)
- ERG251 (Erg251p)
- ERG27 (3-keto-steroid reductase)
- ERG3 (C-5 sterol desaturase)
- ERG7 (lanosterol synthase)
- ERG9 (bifunctional farnesyl-diphosphate farnesyltransferase/squalene synthase)
- FLO8 (Flo8p)
- MVD (diphosphomevalonate decarboxylase)
- UPC2 (Upc2p)
